Organism: Homo sapiens
Source: Enrichr library GO Biological Process 2026
Set type: genes annotated to a Gene Ontology biological process
Resource: http://www.geneontology.org/

Genes (203):
MET, THOC2, ERBB2, XBP1, NGRN, OTP, WNT16, NOP56, PPT1, ATP2B2, CDK5, ERCC6, PCSK9, PHOX2B, RNF112, ESX1, NOVA2, IRX2, INHBA, LHX9, ALK, DDIT4, RHOXF2B, ERCC3, ATOH1,
IRX5, PTPRD, TENM4, DMD, ARX, WNK1, FZD10, WNT2, WNT5B, EPHA5, BRINP3, ERBB3, SOX21, ATOH7, RTN1, DRGX, ID3, GSX1, LHX5, CDNF, SPOCK1, PAX6, LHX2, LHX4, MYO7A,
TGFB2, WNT9A, SNPH, NOTO, ASCL2, ISL2, PBX3, WNT8A, HAND2, OTX2, IRX1, FOXA2, CTNNB1, IER2, RHOXF2, TDP2, RUNX3, VXN, ERCC2, WNT4, BTG4, EGFR, PBX4, NTRK1, NTRK2,
AIFM1, SOX3, FUT9, VSX1, ACSL4, POU4F2, ANOS1, VEGFA, VAX1, SOX15, RYK, SOX4, TUBA1B, EN1, MAP2K1, ERBB4, PITX2, USH2A, FZD5, SPINK5, MYT1L, ALX4, LINGO1, LRP6, WNT11,
NLGN4X, BRSK2, LMX1A, MTPN, SOX12, FOXA1, NR2E3, FGF8, ACSL3, RHOXF1, FZD1, ISX, SNU13, MEF2C, WNT7A, INSM2, ITM2C, LDB1, PIN1, EMX2, NIF3L1, ID2, WNT2B, BRSK1, INSM1,
SOX1, PBX2, WNT7B, IRX3, WNT9B, LHX6, SOX2, OPHN1, TGFBR1, IL1RAPL1, NR4A2, MYEF2, LHX3, RUNX1, VAX2, FBLL1, WNT10A, LHX8, PHOX2A, IRX6, ALX1, WNT8B, GLI2, ALX3, EPOP,
BCCIP, PITX3, PBX1, BRINP1, ASCL1, DTNB, WNT3A, RUNX2, FZD2, ID1, SOX14, NRBP2, LMX1B, ATP8A2, PPP1CC, EN2, SRF, NAP1L2, ID4, FZD7, BRINP2, LHX1, WNT5A, UGCG, SOX11,
WNT3, CASP3, CTF1, IRX4, FZD8, TUBA1C, BAIAP2, RTN4, EMX1, CDK5R1, POU3F2, SHH, MANF, TUBA4A, RTN2, RTN3, WNT6, FZD3, HS6ST1, HES5, MEST, TUBA1A, UGDH, WNT10B, NOP58,
FZD4, SMARCA1, WNT1

Gene list: Neuron Differentiation (GO:0030182)
